Organism: Rattus norvegicus
Source: Rat Genome Database disease ontology annotations
Evidence codes: ISO sequence orthology

Genes annotated directly (1):
- Rb1 (RB transcriptional corepressor 1): ISO from ClinVar PMID:27983729

Disease: unilateral retinoblastoma
A retinoblastoma that effects only one eye.
Identifier: DOID:4651
Parent terms: is a retinoblastoma
